Iswi (Imitation SWI)
Drosophila melanogaster, ChIP-Atlas target genes

Method: ChIP-seq peaks within 1 kb of the transcription start site, averaged over public experiments; at most 1,000 genes are listed

Genes ranked by mean peak score (1000):
RpL30, unc-5, CG1354, CG3358, Tlk, Rala, inc, CG14795, Tpst, CG46311, TER94, CG10600, Lac, Sar1, CG11444, CG9171, THADA, Hers, Ziz, Obp28a, ec, htk, CG6966, Wdr62, tko,
GstS1, obe, Trissin, Myo31DF, CG6094, CG14414, CG13192, Snp, Klp98A, CG13501, Caf1-180, Rtf1, CG2790, CG12851, CG9018, ACXD, Svil, sgll, CG2993, Atox1, prom, PolI, Tak1, RpS28a, Mgat2,
Axn, gudu, CG5149, jar, PhKgamma, CG7692, CG3009, Galphai, Rubicon, His4:CG33909, His4:CG33905, His4:CG33903, His4:CG33901, His4:CG33889, His4:CG33887, His4:CG33885, His4:CG33883, His4:CG31611, pico, Nup205, lace, CG12236, HnRNP-K, Np, CG18528,
toc, beat-Ia, CG42495, CG3626, Socs36E, CG17681, Polr1H, stc, Dlg5, CG4970, CG42354, dpr20, bcd, spir, Lnk, CG6073, CG34130, CG2924, yrt, Cyp6a16, Pomp, RhoGEF3, Eh, Ccdc85, mthl14,
E(bx), tx, Vha55, UQCR-Q, Snx3, Prp8, CG13177, Syn2, Fkbp59, dachs, CheA29a, Taf1, Dpit47, Adf1, CG13430, BORCS7, TfIIA-S, Pli, CG34462, mEFTs, Dhc36C, CG32301, CG15824, Shrm, CG43448,
raskol, VhaPPA1-1, tzn, shtd, CG6299, CG6294, CG3698, prage, Adar, Khc-73, CG12121, BTBD9, Atg8a, CG31689, beat-IIIc, Hml, CG8927, CG16964, snRNP-U1-70K, Tsr1, nrv2, Egfrap, tau, scra, RpS10a,
CG1360, CG14302, Nplp3, CG13060, CG13041, mbt, DIP-iota, CG34345, CG14609, PpD6, Aps, CG42662, Acyp, pyd, NFAT, CG2691, Pgant1, Obp56c, Obp56b, CG43678, Orc4, CG12849, CG7785, Psa, CG9986,
CG4476, milt, Edg84A, CG8661, pain, CycB3, CG5214, CG17734, ASPP, Toll-7, CG30471, PAN3, CG32486, Gga, Ogdh, Fancd2, side-II, NLaz, opa, CG34250, nxf4, Drs, Jupiter, mesh, CG1544,
PDZ-GEF, sky, ana, CG8197, sals, CG31637, CG33627, CG33626, CG30050, CenG1A, CG42268, Rab26, Pc, Ctr1B, Coq2, NAT1, CG14990, CG34033, CG1648, Plp, ro, T48, N, jagn, tkv,
CG43693, Lk6, CG3548, ATPsynF, Art4, SP, CG31279, Fntb, Hnf4, Oseg5, Actbeta, RpS11, CG32440, Abl, mIF2, Septin1, RpL3, CG6693, Set2, CG1998, fipi, CG3294, ND-B14.5B, Etf-QO, Rpp20,
COX6B, CG33932, CG18809, Bx, CG8173, zetaTry, kappaTry, hfp, aqz, CG4459, Vm32E, Ca-beta, pug, CG46459, CG14683, osy, Pvr, CG43072, retm, frj, ush, CG15025, blot, CG7707, Afg3l2,
CG10051, P5cr-2, CG5823, CG33453, TTLL15, CG14693, Sap-r, CG42711, NUCB1, Vha68-2, CG13720, dco, CG42788, CG43737, CG3638, CG8613, CG31974, CG11454, GstD11, cpo, CG6479, CG1789, gammaSnap2, wcy, CG4949,
Nost, cib, robo2, tej, CG2082, nub, agt, CG7906, CG34244, 312, rols, Egfr, CG30289, RabGGTa, Best2, pall, Ptp99A, CG5532, alphaTub84B, Tailor, CG13707, sp3, shps, Inx5, CG30286,
r-l, dmrt93B, wkd, Fam92, fest, CG9628, CG7509, CG18808, MCU, CG10185, CG8306, mRpL13, CG10602, CG4293, Appl, bark, CG11828, Dscam1, Syb, CG10804, CG5762, NijB, Fuca, CG11714, CG30467,
Tsp39D, CG7025, CG43235, Es2, CG15347, Ugt316A1, Sfxn2, Oli, Sfp84E, Cpr67Fb, heph, grh, CG2003, CG4502, L, smash, Men-b, CG6051, polybromo, Oat, Mpcp2, CG43246, IM18, Eglp1, CG43209,
CG42560, CG42559, CG10332, Cdk2, smg, cno, CG5087, Rgk1, CG14635, CG11961, RpL37-1, Sur-8, CG12075, cic, Mfe2, Gyg, CG44245, CG11629, CG8435, trbd, dmt, jvl, IFT52, COX5B, CG31909,
CG42714, BG642312, Srrm234, CG7974, Mcm7, Sarm, alt, LysB, CG7655, Rtnl1, Abd-B, Strip, Gtpx, Crtc, CG33557, Dna2, wgn, Pgant4, Pits, CG14762, f, RfC38, CG4751, Dyrk2, Cad96Ca,
CG13654, rtv, Dlic, Tig, QIL1, Fic, Cpr47Ee, CG11334, CG11333, CG5767, CG34005, CG31729, drl, CG15765, mtm, CG9117, CG3611, CG31643, SNF4Agamma, CG12986, fal, Stoml2, Orcokinin, bun, Eglp2,
arr, Nelf-A, CG3337, ey, Cap-G, CG13326, Trpm, CG8366, Aatf, Ptpmeg2, CG15563, OXA1L, Gdap2, TfIIEalpha, CG6878, CG32117, CG12520, Ubc6, CG7120, CG14275, sta, jtb, chrb, SERCA, CG9902,
trr, mRpL16, mub, dia, U2A, Rhau, Doa, CG33203, spin, Tmem18, Dyb, DUBAI, kst, cnc, IleRS-m, ORY, Npc2b, Mad1, Drep2, CG34457, CG14196, CG4281, CG14054, CG12123, SMC1,
Hsp68, CSN6, Dr, CG8369, CG7049, rho-6, Hrs, Ehbp1, CG10357, bero, CG14400, CG2736, CG11044, Unc-115a, CG15536, Uba1, HP1D3csd, CG5886, CG14545, CG18418, su(Hw), Polr2I, Hmt-1, CG32036, RpS21,
CG3104, CG2991, Spn77Bb, Pka-C3, GXIVsPLA2, CG14085, Aldh7A1, Paip2, Fmr1, CG14082, CG34280, CG34279, ppk8, DIP-alpha, sr, CG34342, CG30380, CG30379, boi, lectin-28C, CG14535, eIF4G2, CG33111, Rcd5, Hacd2,
CG11593, Gnf1, Eaf6, Drat, Cyt-b5, CG6621, Osi2, CG30022, LpR2, sra, Bin1, Idh, Lasp, Dab, CG43954, hpo, Pk34A, CG15120, jumu, PGRP-LA, CG13692, CG11885, Jheh2, aus, dhd,
TrxT, CG4198, nkd, Ulp1, RpL13, Dref, fzr, Spase12, mthl9, CG15024, Exn, CG6726, CG17110, mtd, CG8405, blw, CG42260, CG15629, otk, ReepA, Nup214, CrebB, CG8939, CG13896, tou,
CG42663, Nup54, CG43204, imd, Dp1, CG13334, Prosap, g, Usp15-31, AstC, stl, CycB, Tmhs, Aprt, ball, His2Av, CG3520, trc, CG32221, pk, Rcd2, Pex1, CG13949, shn, CG13229,
mnb, CG6788, fs(1)N, DAAM, CG31928, CstF64, CG31224, mdy, Wdr81, CG5447, CG5721, shot, DJ-1alpha, CG31523, sac, Meltrin, fwd, AkhR, fz4, Actn3, Nrg, CG5674, SkpA, Ptp10D, Unc-76,
GstT3, CG16903, CG6465, alph, CG31041, CG11263, Dus4, vas, solo, TfIIS, Obp8a, Mtpalpha, CG43659, Art7, CG31076, CG31075, CG18011, nAChRalpha7, CG12163, CCDC53, pen-2, Ote, Mbs, Diap1, CG9500,
Pop2, CG6928, twit, CG9643, nemy, CG4622, CG11413, Acbp5, Pbp49, Pabp2, Fatp3, CG42516, dgt1, CG31798, CG17544, CG31810, SmD3, Oda, path, fax, Serinc, CG10171, jigr1, frtz, pll,
TfIIA-L, Fpps, CG7745, CG43844, CG18095, CG15517, CG15515, CG42833, wac, DIP2, Rsbp15, GCS2alpha, CG4860, Fili, spz6, CG14621, Sik3, CG42855, l(3)76BDm, asf1, CG14893, Cpr62Ba, dnt, Sgt1, CG13086,
CG15529, AdoR, Tim17b1, CG31821, dpr2, Top2, RpS17, Pcf11, MTF-1, Cyp6a22, CG17264, CG17224, Fas1, CG31816, Ccdc114, pan, be, Mctp, Scr, LeuRS-m, Dhc64C, CG10026, smp-30, Arms, Fancm,
rdx, CG6023, Atpalpha, ast, S, Baldspot, CG43181, Ing3, red, Syt12, nonA-l, fz, CG34210, CG14401, CG8249, squ, grp, Sox102F, RFeSP, CG13689, jp, Tim17a1, CG13784, Reck, Pi3K68D,
Lcp3, Lcp2, Glyp, CG4259, oaf, Tpi, Slh, chico, Prip, CG6282, CG5989, CG8861, CG32107, CG10943, Rai1, CG13005, salr, SP1173, FER, CG8519, piwi, CG33465, sowah, CG11050, CG31688,
Aldh, CG1927, CG11815, RalGPS, CG13306, wdb, pins, CG42512, CG32795, CG32573, egl, CG5273, raw, Sec61alpha, Daxx, CG13810, Pldn, CG14135, rump, Itpr, Galphao, CG12895, mim, CheB42c, CG6244,
CG13445, beg, CG34299, CG45060, Cyp301a1, CG33775, CG12617, pum, CG33509, CG18596, SdhC, CG31809, Ppa, CG5877, CycT, dod, ash1, Taf6, Tsp47F, ppk16, ppk11, CG5510, pira, Agpat1, CG9988,
Nt5b, CG10011, Adk3, Vml, His2B:CG33904, His2B:CG33898, His2B:CG33896, His2B:CG33894, His2B:CG33892, His2B:CG33890, His2B:CG33868, His2A:CG33865, His2A:CG33862, His2A:CG33850, His2A:CG33847, His2A:CG33844, His2A:CG33841, His2A:CG33838, His2A:CG33835, His2A:CG33832, His2A:CG33808, side-V, dre4, ND-75, CG1632,
fiz, LpR1, ovo, Ilk, Trmt112, VhaAC39-2, SP1029, ex, CG6340, CG33096, CG33095, trx, klar, CG17375, RapGAP1, Tis11, CG6329, mus301, Setx, Ssadh, Cnx99A, RIOK2, GlnRS, InR, simj,
RpS9, CG3556, CG33703, CG17816, ArgRS-m, CG13248, goe, p47, CG2493, CG10565, CG16756, CG15784, Mat1, CG1239, Chsy, CG10254, l(3)psg2, CG32812, CG12054, ATPsynC, CG9143, Pax, CG3662, CG34054, caps,
tun, CG13893, CG12713, CG6683, Pfas, btn, Efa6, alphaKap4, for, RpS30, CG10939, MFS3, CG6345, eEF2, CG10853, PpV, CG4822, scramb1, CG6429, CG6421, His2B:CG33876, His2B:CG33874, His2B:CG33872, Eip63E, Asator,
brat, CG3566, sea, wrm2, wrm1, KP78b, KP78a, CG11608, lqf, acs, Spn28Db, Gp150, usp, CG4313, Actn, Syx1A, Pdk1, Xport-B, Xport-A, CG6933, CG17145, Nepl4, pkaap, crp, Irk3,
tacc, RpL23, CG13531, Fkbp14, CG46395, bam, CG13560, IA-2, Mapmodulin, CG44403, ssp3, drongo, Creld, hbs, CG14903, Ncc69, EMC8-9, CG10177, tant, sns, form3, Jon65Ai, RpS7, Anp, Mocs1
